# androgens

Organism: Homo sapiens
Source: Harmonizome dataset GeneRIF Biological Term Annotations
Set type: biological term
Association: gene-biological term associations from literature-supported statements describing functions of genes
Measurement: association by literature curation

Genes (84):
TGFB1, PGR, PER1, CYP17A1, RETN, HSD17B1, IL6, ADIPOQ, NPAS2, ELK4, GREB1, AR, UGT2B17, FST, DAG1, PRKCB, AKR1C3, KCNH2, PTN, PXN, UGT2B15, CYP7B1, EGFR, RB1, CDCA7L,
HSD17B2, APOE, PRKCA, STIM1, MYLK, LEP, TNFRSF11B, GJA1, CSNK1E, NPPB, MSMB, SHBG, CD9, SKP2, CXCL8, GADD45G, ITGA1, IGF1, SCNN1A, KLK11, AKR1C2, TMPRSS2, SORD, JPT1, VDR,
CYP27A1, NR0B1, GAS6, NKX3-1, PDE5A, MIR27A, GATA6, FOXO1, CYP21A2, CYP19A1, PPFIA2, XPNPEP2, SRD5A1, FAM110B, MAOA, PRKCZ, SP1, KLK10, PTHLH, FSHR, PHB1, KLK14, PEBP1, MSTN, ESR1,
CREB3L4, ITGA2, INS, GNAS, SENP1, FDFT1, PRKCE, GAK, GHRL
